# DNASE2

Organism: Homo sapiens
Source: Harmonizome dataset Pathway Commons Protein-Protein Interactions
Set type: interacting protein
Association: protein-protein associations from low-throughput or high-throughput protein-protein interaction data
Measurement: association by data aggregation

deoxyribonuclease II, lysosomal. This gene encodes a member of the DNase family. The protein, located in the lysosome, hydrolyzes DNA under acidic conditions and mediates the breakdown of DNA during erythropoiesis and apoptosis. Two codominant alleles have been characterized, DNASE2*L (low activity) and DNASE2*H (high activity), that differ at one nucleotide in the promoter region. The DNASE2*H allele is represented in this record. [provided by RefSeq, Jul 2008] (NCBI Entrez Gene Database, 1777)

Genes (112):
A2M, ACP2, ADGRE5, ADNP, APMAP, ASAH1, ATP1B3, ATP6AP1, BSG, BTD, BTN2A1, CD109, CD276, CD36, CD44, CLN5, CLPTM1, CLTA, CLTC, CLU, COL5A1, COLGALT1, CRTAP, CTSD, DNAJB11,
DNAJC6, DPP7, DSG1, ECE1, EMC1, ERO1A, EYS, FBN1, FBXO6, FKBP10, FKBP9, FOLR1, GAA, GBA1, GLMP, GNS, GUSB, HEXA, HSPA13, HSPA8, HYOU1, IGF2R, ITGA3, ITGA5, ITGAV,
ITGB1, L1CAM, LAMA5, LAMC1, LAMP1, LAMP2, LGALS3BP, LNPEP, M6PR, MAN2B1, MARCKS, NCEH1, NCSTN, NOMO1, NPC1, NUP210, OPA1, P3H1, P4HA1, P4HTM, PCYOX1, PIGR, PIGS, PIGT, PLA2G15,
PLOD1, PLOD2, PLOD3, PLXNB2, PODXL2, POFUT4, PPT1, PSAP, RRM1, RUVBL1, RUVBL2, SCARB1, SCARB2, SEL1L, SERPINA1, SETD3, SGSH, SIAE, SLC3A2, SSR1, STOM, STT3A, STT3B, SUMF1, SUN2,
TFRC, TMX3, TPBG, TPP1, TREML2, TSPEAR, TUBB, TUBB4A, TXNDC15, UBC, VPS37C, XRN1

Link: http://www.ncbi.nlm.nih.gov/gene/1777
